Organism: Homo sapiens
Source: DSigDB
Evidence: ChEMBL activity

Targets (2):
- ALDH1A1 (aldehyde dehydrogenase 1 family member A1): Potency 15848.9 nM; Potency 22387.2 nM
- CYP3A4 (cytochrome P450 family 3 subfamily A member 4): Potency 5011.9 nM; Potency 10000.0 nM

Compound: parathion
